GCM2 (GCM transcription factor 2)
Homo sapiens, RegNetwork

Targets (2):
- PTH (parathyroid hormone)
- CASR (calcium sensing receptor)
